# Attention Deficit-Hyperactivity Disorder 8

Organism: Rattus norvegicus
Source: Rat Genome Database disease ontology annotations
Evidence codes: ISO sequence orthology

Genes annotated directly (1):
- Cdh2 (cadherin 2): ISO from OMIM

Identifier: DOID:9000019
Synonyms: ADHD8
Parent terms: is a attention deficit hyperactivity disorder
